# negative regulation of cell migration involved in sprouting angiogenesis

Organism: Mus musculus
Source: Gene Ontology annotations
Aspect: biological process
Evidence codes: IDA direct assay; IEA electronic annotation; ISO sequence orthology; ISS sequence or structural similarity

Any process that decreases the frequency, rate or extent of cell migration involved in sprouting angiogenesis. Cell migration involved in sprouting angiogenesis is the orderly movement of endothelial cells into the extracellular matrix in order to form new blood vessels contributing to the process of sprouting angiogenesis.

Genes annotated directly (7):
- Rhoa (ras homolog family member A): acts upstream of or within, ISO PMID:20208559
- Itgb1bp1 (integrin beta 1 binding protein 1): involved in, ISS; IEA; ISO
- Stard13 (StAR related lipid transfer domain containing 13): acts upstream of or within, ISO PMID:20208559
- Dll4 (delta like canonical Notch ligand 4): involved in, ISS; IEA; ISO
- Spred1 (sprouty protein with EVH-1 domain 1, related sequence): involved in, IDA PMID:18694565
- Notch1 (notch 1): involved in, ISS; IEA; ISO
- Map2k5 (mitogen-activated protein kinase kinase 5): involved in, ISO; IEA

Genes annotated directly: involved in, IEA; ISO (4):
- Klf4 (Kruppel-like transcription factor 4 (gut))
- Meox2 (mesenchyme homeobox 2)
- Mmrn2 (multimerin 2)
- Tbxa2r (thromboxane A2 receptor)

Genes annotated directly: involved in, ISO (5):
Hdac5 Card10 Pik3r2 Thbs1 Pdcd10

Identifier: GO:0090051
Parent terms: is a negative regulation of blood vessel endothelial cell migration; is a regulation of cell migration involved in sprouting angiogenesis
Regulates: negatively regulates cell migration involved in sprouting angiogenesis
